Relations of Homo sapiens FBXO9 in MSigDB transcription factor motif sets, through Pathway Commons

FBXO9 has its expression controlled by E2F1; FOXO3; GCM1; NR1H4; PGR; STAT5A; STAT6; TFDP1; YY1.